# L-lactate dehydrogenase (NAD+) activity

Organism: Schizosaccharomyces pombe
Source: Gene Ontology annotations
Aspect: molecular function
Evidence codes: IEA electronic annotation

Catalysis of the reaction: (S)-lactate + NAD+ = pyruvate + NADH + H+.

Genes annotated directly (1):
- SPOM_SPAC186.08C (L-lactate dehydrogenase): enables, IEA

Identifier: GO:0004459
Parent terms: is a L-2-hydroxycarboxylate dehydrogenase (NAD+) activity; is a L-lactate dehydrogenase activity
